Organism: Homo sapiens
Source: Rat Genome Database disease ontology annotations
Evidence codes: IAGP association of genotype and phenotype

Genes annotated directly (1):
- CERS1 (ceramide synthase 1): IAGP from OMIM

Disease: progressive myoclonus epilepsy 8
A progressive myoclonus epilepsy characterized by childhood to adolescent-onset of action myoclonus, generalized tonic-clonic seizures, and slowly progressive, moderate to severe cognitive impairment that has material basis in homozygous or compound heterozygous mutation in CERS1 on chromosome 19p13.11.
Identifier: DOID:0111451
Synonyms: EMP8; EPM8; PME type 8; progressive myoclonic epilepsy 8; progressive myoclonic epilepsy due to CERS1 deficiency; progressive myoclonic epilepsy type 8
Parent terms: is a autosomal recessive disease; is a progressive myoclonus epilepsy
